Organism: Saccharomyces cerevisiae S288C
Source: Gene Ontology annotations
Aspect: biological process
Evidence codes: IBA biological aspect of ancestor

Genes annotated directly (1):
- MID1 (Mid1p): involved in, IBA

Further genes annotated to more specific terms (10):
- ZRT2 (low-affinity Zn(2+) transporter ZRT2)
- YVC1 (Yvc1p)
- QDR2 (cation transporter)
- FET3 (ferroxidase FET3)
- TRK2 (Trk2p)
- FET5 (ferroxidase FET5)
- GMC1 (putative oxidoreductase)
- CCH1 (calcium channel protein CCH1)
- ZRT1 (high-affinity Zn(2+) transporter ZRT1)
- TRK1 (Trk1p)

GO term: inorganic cation import across plasma membrane
The directed movement of inorganic cations from outside of a cell, across the plasma membrane and into the cytosol.
Identifier: GO:0098659
Synonyms: inorganic cation import into cell
Parent terms: is a inorganic ion import across plasma membrane
Child terms with annotated genes: zinc ion import across plasma membrane (2); calcium ion import across plasma membrane (3); iron ion import across plasma membrane (3); potassium ion import across plasma membrane (3)
